Organism: Homo sapiens
Source: Probes & Drugs

Targets (12):
- ALDH1A1 (aldehyde dehydrogenase 1 family member A1): biochemical pActivity 5.8
- ALOX12 (arachidonate 12-lipoxygenase, 12S type): biochemical pActivity 5.35
- ALOX15 (arachidonate 15-lipoxygenase): biochemical pActivity 4.9
- FBXO3 (F-box protein 3): biochemical pActivity 4.7
- HPGD (15-hydroxyprostaglandin dehydrogenase): biochemical pActivity 4.8
- HSD17B10 (hydroxysteroid 17-beta dehydrogenase 10): biochemical pActivity 4.8
- KDM4E (lysine demethylase 4E): biochemical pActivity 5.0
- KMT2A (lysine methyltransferase 2A): biochemical pActivity 4.6
- MAPT (microtubule associated protein tau): biochemical pActivity 4.65
- MEN1 (menin 1): biochemical pActivity 4.6
- RECQL (RecQ like helicase): biochemical pActivity 4.45
- REP: biochemical pActivity 4.97

Compound: PD118964
